Organism: Pseudomonas aeruginosa PAO1
Source: Gene Ontology annotations
Aspect: molecular function
Evidence codes: IDA direct assay; IEA electronic annotation; IMP mutant phenotype

Genes annotated directly (1):
- pstS: enables, IMP PMID:25223609; IDA PMID:6436026; IEA

GO term: phosphate ion binding
Binding to a phosphate ion.
Identifier: GO:0042301
Parent terms: is a anion binding
